regulation of mitochondrial fission
Drosophila melanogaster, Gene Ontology annotations

Any process that modulates the rate, frequency or extent of mitochondrial fission. Mitochondrial fission is the division of a mitochondrion within a cell to form two or more separate mitochondrial compartments.

Identifier: GO:0090140
Synonyms: regulation of mitochondrial division
Parent terms: is a regulation of mitochondrion organization; is a regulation of anatomical structure morphogenesis
Regulates: regulates mitochondrial fission
Child terms with annotated genes: positive regulation of mitochondrial fission (12); negative regulation of mitochondrial fission (2)
Aspect: biological process
Evidence codes: IBA biological aspect of ancestor; IMP mutant phenotype

Genes annotated directly (2):
- Drp1 (Dynamin related protein 1): involved in, IMP PMID:24101729
- Marf (Mitochondrial assembly regulatory factor): involved in, IMP PMID:24101729

Genes annotated directly: involved in, IBA (4):
CG10761 CG16781 CG17991 CG9855

Further genes annotated to more specific terms (12):
bb8, spir, Pink1, CG30159, Paris, Mul1, Adck1, Pgam5, park, Fis1, Pgam5-2, YME1L
